SoxL2N iModulon
Sulfolobus acidocaldarius DSM 639, iModulonDB, dataset modulome

Function: Cytochrome Oxidase bc1 complex (SoxL2N---CbsAB---OdsN)
Category: Other Functional
Method: independent component analysis of an RNA expression compendium
Expression variance explained: 6.05%

Member genes:
- cbsA (SACI_RS08925): cytochrome b558/566 subunit A [Energy production and conversion]
- cbsB (SACI_RS08930): cytochrome b558/566 subunit B
- soxL2 (SACI_RS08935): Rieske iron-sulfur protein SoxL2 [Inorganic ion transport and metabolism]
- soxN (SACI_RS08940): cytochrome bc complex cytochrome b subunit SoxN [Energy production and conversion]
- odsN (SACI_RS08945): antibiotic biosynthesis monooxygenase [Function unknown]
